GO term: positive regulation of locomotion involved in locomotory behavior
Species: Caenorhabditis elegans
Database: Gene Ontology annotations
Description: Any process that increases the frequency, rate, or extent of the self-propelled movement of a cell or organism from one location to another in a behavioral context; the aspect of locomotory behavior having to do with movement.
Identifier: GO:0090326
Parent terms: is a positive regulation of locomotion; is a positive regulation of behavior; is a regulation of locomotion involved in locomotory behavior
Regulates: positively regulates locomotion involved in locomotory behavior
Aspect: biological process
Evidence codes: IGI genetic interaction; IMP mutant phenotype

Genes annotated directly (20):
- deg-3 (Acetylcholine receptor subunit alpha-type deg-3): involved in, IMP PMID:23351035
- egl-21 (Carboxypeptidase E): involved in, IMP PMID:12657671
- vps-52 (Vacuolar protein sorting-associated protein 52 homolog): involved in, IMP PMID:27191843
- bro-1 (Core-binding factor subunit beta homolog bro-1): involved in, IMP PMID:31083672
- rnt-1 (Runt-related transcription factor rnt-1): involved in, IMP PMID:31083672
- rund-1 (RUN domain-containing protein): involved in, IGI with eipr-1 PMID:27191843
- eipr-1 (EARP-interacting protein 1): involved in, IGI with UniProtKB:I7FN62, vps-50, rund-1 PMID:27191843; IMP PMID:27191843
- vps-51 (Vacuolar protein sorting-associated protein 51 homolog): involved in, IMP PMID:27191843
- wdr-20 (WD repeat-containing protein 20 homolog;WD_REPEATS_REGION domain-containing protein): involved in, IMP (has input wdr-48; has input usp-46) PMID:24356955
- unc-29 (Acetylcholine receptor subunit beta-type unc-29): involved in, IMP PMID:23351035
- dat-1 (Sodium-dependent dopamine transporter): involved in, IMP PMID:31083672
- vps-53 (Vacuolar protein sorting-associated protein 53 homolog): involved in, IGI with UniProtKB:I7FN62 PMID:27191843; IMP PMID:27191843
- unc-38 (Acetylcholine receptor subunit alpha-type unc-38): involved in, IMP PMID:23351035
- eat-2 (Neuronal acetylcholine receptor subunit eat-2): involved in, IMP PMID:23351035
- egl-3 (Neuroendocrine convertase 2): involved in, IMP PMID:12657671
- usp-46 (Ubiquitin carboxyl-terminal hydrolase 46): involved in, IMP PMID:24356955
- wdr-48 (WD repeat-containing protein 48 homolog): involved in, IMP (has input wdr-20; has input usp-46) PMID:24356955
- vps-50 (Vps54_N domain-containing protein): involved in, IGI with eipr-1 PMID:27191843; IMP PMID:27191843
- unc-63 (Acetylcholine receptor subunit alpha-type unc-63): involved in, IMP PMID:23351035
- dop-2 (Dopamine receptor 2): involved in, IMP PMID:23351035
